Gene list: r10 part of basomedial reticular formation
Species: Mus musculus (genes given as human orthologs)
Database: Harmonizome dataset Allen Brain Atlas Adult Mouse Brain Tissue Gene Expression Profiles
Set type: tissue
Association: gene-tissue associations by differential expression of gene across tissues
Measurement: gene expression by in situ hybridization

High expression (1362):
NEK9, TM6SF1, FKTN, MTF2, UNC13C, RBM3, MRPL46, CALCB, SYNJ2BP, BAHCC1, PLK1, TOP2A, REEP5, ABCB11, CAST, SLC5A1, TRMT2A, MCF2, NPC1L1, ABCC2, TSGA10, STARD4, ENY2, TTC34, LMO4,
EFNA3, METTL26, PTDSS1, CENPP, SOD1, ACTC1, FGF13, ACSL5, TJP1, EDIL3, CYP26B1, DDX39A, RUNX1, FGFR2, RYR3, CCT7, FAM209B, APOL6, YWHAZ, GALNT15, ZNF474, PGF, MSH6, ZC2HC1A, CCP110,
DENND5A, UBQLNL, CYP11A1, FUT4, CHMP2A, GUK1, UBE2O, LGALS1, ACTA2, CDC5L, MED8, WDR74, TNFRSF21, THOC5, SLC35B2, POLR3A, PRKN, KRT32, PTF1A, CDKN2B, FIMP1, GNG11, CRADD, ELOVL1, CCDC47,
STC1, GJC3, PLOD1, PTPN18, VAPB, SFRP2, CSTB, PTPRT, CAMSAP3, CTBP1, CEP164, TIMM23, SLC16A10, TRAF5, SCNN1G, GJA8, SPRR1A, CEP57, TMEM114, ARHGEF17, DOK1, VDAC3, SLC25A25, GATM, ST3GAL3,
PSMB7, NUDCD1, SEMA4C, APP, NFYB, CHODL, GPR37, PLEKHM1, TRIM38, MTBP, BTF3L4, SUPT3H, TCF25, DTX1, GJB1, TRAPPC1, MARCHF5, DNAJA1, ADAMTS20, BRDT, BARX2, BACH2, TINAG, IKZF1, ELF4,
IGF2R, UROD, ZMAT3, PYCR3, LAMP1, SPRR3, ABCA7, CTSW, DHRS13, COPS5, SACK1H, TMEM50B, SCUBE2, BPNT2, SCEL, CCKAR, GSPT2, DMXL1, SLCO6A1, SLC12A8, TMEM62, FECH, HOXB13, XCL1, CTDSPL,
SPESP1, PLA2G10, NOC3L, ASPN, VDR, CNIH3, AIFM2, NCOA4, KANSL2, PLLP, ATP6V1E1, RPL14, GFRA3, PDK3, KLHL15, RAB26, GATAD1, RYK, M6PR, DCN, C1orf174, SLC27A4, DISP2, POLR1C, DNAJB7,
TSC22D1, LRP12, SLC22A13, SRP72, NIPAL4, PSMD14, BDP1, POU2F1, TROAP, NDUFB2, FXR1, SUCLA2, TAF13, CYB5R1, CYBC1, MRPL39, AGPAT3, SFN, SPOPL, TSC22D4, PRDM10, JKAMP, PDLIM2, CDK5, ORC3,
IRAK1, LAYN, SOX10, HES6, ITPR3, ADIPOR2, CRYAB, AIF1, TSSC4, SLC25A31, NTF4, SLCO3A1, AIMP1, AGBL1, SLC25A45, NSMCE1, DIP2A, LETMD1, TMUB2, SEPHS1, NFE2L2, MPZ, ANKRD55, ZNF513, COPS6,
SACM1L, TBL1X, C2CD2, SNX22, PDE4B, CD80, PTAFR, PLXNA3, HPS4, BMPR2, SLC5A7, WEE2, PNPLA7, ZC3HAV1L, SRPRB, BMPER, PLAA, RIPPLY3, TTC27, TLE6, IL17RC, NDUFC1, ATRAID, SGO2, ZFAND5,
GALNT12, CMTM4, TECR, UTS2, STIL, SLC12A7, HSPB1, PRKAG1, OXA1L, TGFB3, HCRTR2, NFATC2IP, ALOX12, HLX, ZNF408, SPEN, CDK5RAP1, ECSIT, SLC39A9, CNTN2, RABEP2, MYB, WDHD1, WASHC1, CST11,
WNT8B, RAB11FIP5, GRIN3B, HARS2, SDR39U1, ZFP41, SPATA7, LIG3, C1orf53, TRIM24, UBE2G2, TCEANC2, MRPL4, STAT3, SGK2, HECTD2, STRAP, KPNA1, SLC68A1, CCT8, CIMAP1A, IQCF5, ARHGAP44, MORF4L1, HSCB,
ZNRD2, IL20RA, ZFP82, MIF, SDHD, BLVRA, PLCE1, ENTREP1, TUBGCP4, BTBD1, ZNF750, MYOM2, GMFB, CPEB3, ZFC3H1, METTL22, TXNDC8, TSGA13, UBR4, PLBD2, DNAJC3, GSR, UBASH3A, YARS1, GATA2,
BBC3, PALB2, LSAMP, H1-8, BAZ2B, BRD8, PREP, FGF20, TMF1, LRRIQ4, AGTR2, PCM1, OAT, NYAP1, SNURF, PEX11B, TMEM160, ABCA2, ANLN, TUBB1, TIMM22, GAB1, CLDN11, APLNR, BECN1,
NEU1, RNF20, EIF2S2, FGGY, WDR81, MOG, PLD5, SNAP91, CNDP1, STAT1, EIF2B4, SAMD3, GUCY1A2, MAP3K20, BDKRB2, ZNF251, UNC80, GLT1D1, MDK, FAM170A, ADM, NME5, ATG5, NLRP2, ATP5F1A,
ART3, UTP15, BIN3, SMTNL2, RARA, HDHD3, AVL9, LCMT2, TEX55, ABTB2, RMND5A, BRSK1, CAPG, AURKA, OPTN, CDC50A, GPR45, COL20A1, LRRC10B, NOX3, MICU2, RASSF2, CEPT1, NDUFA9, DTL,
IHO1, FOXI1, ZBTB1, ZNF280C, SH3BP5L, CIAO1, PPIA, UTP6, CREB3L1, TULP4, FTO, RANBP1, GPSM3, MOB3B, SLC6A9, SLC18A3, NFKBIE, MRPS22, AMBN, ACADM, CNIH1, SFMBT2, OR13C8, LYNX1, BOC,
ACTA1, RNASE2, ZC2HC1C, HSF4, TCFL5, AKAP11, ACP6, TSLIG1, BCKDHB, AKNA, SLC25A35, DRC10, TMPRSS5, PLA2G6, CEP43, A4GALT, DNMT3B, UTP3, KRT26, UBA3, COX4I1, CRAT, MRPL54, TIPARP, SLC10A5,
CPN2, E2F6, SLC35H1, HSPD1, PSMD13, FRS3, KXD1, ITGA11, MMAA, ONECUT2, CXCL3, GFER, ZNF76, CTH, ELAC2, ETV6, POLR2B, ACOT8, ATP2C2, RASSF7, PIGL, PCYT1A, FAM170B, DCT, SIN3A,
ANKRD46, PPP6R3, NDUFAF2, NCDN, INTS1, DNAI3, LRRC34, TYR, PHKG2, KLHL24, SLC35B4, HAX1, MPZL2, LRRC8E, SLC26A1, FGFR1, TMEM63A, HDLBP, IFT70A, MDGA1, PTK7, PRSS56, WDR46, ZNF628, SERINC5,
PLAAT3, PARPBP, TMC4, ZNF397, RPL8, ITGA3, SLC38A9, MAP4K2, ESPL1, SELENOV, ZNF503, MAGEB5, WDFY3, TTBK2, MAPK13, XK, LRMDA, MCM3, SPATA3, RAB3IP, NPDC1, GPR150, HMGA1, KLHL14, ESYT1,
WDR31, SYNC, SLC45A1, GP1BB, EEA1, ATP6V0A1, TMEM260, CPAP, HOXD4, CCDC110, NOX1, MRPS15, INSIG1, MRPS18A, LOC101928991, SEPTIN7, YWHAG, HELZ, RTKN, FOLR2, VPS18, TMEM143, ESS2, LSM14B, LMF1,
GMPPB, ATP6V1B2, QKI, SPAG7, IFT88, RRM1, ZNF648, NDUFAF1, PPM1A, IL21, MAP4K4, ECHS1, BEX3, PNRC1, PPP1R16A, CASP8AP2, GYG1, PKNOX1, BIVM, DDT, ADCY3, IDH1, C5AR1, LHX4, C1orf50,
NDRG3, TAF4, DAP3, MCRIP2, MIMS1, OLIG2, EHF, OGFOD3, IP6K1, FAM217B, MRPS2, MORC3, PADI1, CPT1A, ZFYVE16, SDCBP, TSC22D3, PRPF18, SGCB, ABHD11, P2RX6, BBS10, SLC10A6, TADA3, TTLL9,
ARID1B, ENDOG, IFT46, GPR137, CNGB3, RASGRP3, SYT8, TPRKB, RRAGC, CLASP1, LDLR, TTLL6, STK4, RIT1, SFRP1, SEC24A, TSHB, PIP5KL1, EXTL3, SKP2, C1QTNF6, TAF11, FRRS1, SHMT2, SLC25A5,
COPS3, COA3, DMWD, CATSPER3, ATP6AP1, B4GALNT2, MAML3, GSK3B, PPP1R7, SLU7, VEGFB, GPHN, PPP2R1B, PDPN, PSAT1, GSN, TAT, CTF1, MDFIC, KLC2, DUT, MYO1D, ANKRD33, PDE7A, PTPRCAP,
DTD1, ALG5, VRTN, HSPH1, ATP5PB, HIF1AN, ANKFN1, PKIG, PIP4P2, DENND3, GCNT3, SF3A3, ADAM19, TEX28, RELB, KCP, VNN1, ASPA, ARHGEF10, ETV3, CCDC66, GABPB2, FGF19, SLC8B1, KLHL12,
DOK4, MTAP, OSGIN1, NIM1K, GAB3, NALF1, SPATA20, CHRNA7, LRP2BP, KCTD5, POU4F1, SLC6A18, SUPT4H1, PADI2, CD3E, SEC16B, CNGA4, CD300LG, AHCYL1, GNG3, GRB14, KANK2, RAG2, FAM76B, RBM19,
GDF15, ODR4, FBXO28, SUV39H2, EIF4EBP3, LY75, ADTRP, TMEM87B, AEN, MCPH1, NDUFAF5, IDE, HOXA5, S100A16, MAK, MTCL3, DMAC2, SLC27A2, FBXO3, MARCHF10, CASKIN2, LHX5, ADCYAP1R1, OMG, PRELID3A,
SSPOP, CADM4, ZC3H6, CEP120, BCL2L11, MLXIPL, SRARP, BEAN1, EEF2, HOXB6, RBM44, SEC61G, SUSD2, AHNAK2, EPHA8, SNRPD2, CEP126, EVA1A, STAT5A, BTK, DHX29, HS6ST1, TRIB1, DNAH10, BLOC1S1,
PSMB6, CLHC1, PABPC5, CDS2, HSPB6, CERT1, AQR, SACK1E, TMEM163, NAA80, LPAR3, KLF7, DAZAP2, MSH5, WWP1, ATP1B4, SUGP2, FRMD4B, SPMAP2, FJX1, SLC38A1, CIB2, FRMPD1, NUBPL, ITSN2,
PTDSS2, NEGR1, DPYSL4, STEAP2, SCARB1, ETAA1, NAA10, SELENOP, SHOX2, ERCC8, TNFRSF13B, HOXC9, RYR2, SUMO3, DDX59, SUMO1, HOXD9, HACD1, ZBTB48, TSPYL5, JUN, EIF5, YWHAH, CANT1, CD1D,
USO1, LAT, PLAUR, ATG16L1, LGR5, FRMD6, SOAT2, NUCB1, LSM12, ETHE1, KEAP1, CDCA4, ZNF358, CCDC13, PLIN3, RPH3AL, HMBOX1, CD46, GRHL2, TAAR2, MAFG, RPAP1, IGSF3, IRF1, USP35,
CYP2C9, FOXD3, PTX4, DNAJB12, PLCD4, CFAP298, DLX5, TRAF3, CYP4F8, ZNF559-ZNF177, RBBP4, ABCD4, CLYBL, LIPT2, HTR2A, IRAK4, PPIP5K2, PIH1D1, LGALS8, ERGIC1, SLC45A3, LRRC15, ANO2, RAN, CORIN,
HES2, SNX32, RPS6, PRORP, BCL2L1, ZDHHC13, AGTR1, MSN, ABT1, WT1, HEMK2, C1orf210, SLC4A8, KCNJ16, SAXO1, PTPN5, DBNDD2, ASB6, EMC9, FIG4, ERAS, RERE, MAP3K6, CLDN12, ZNF3,
CHGA, ABCF1, TMED5, NKIRAS2, IKBKB, NRBP1, FAM135B, SMARCA2, ANKRD35, ARMCX5, TRMT112, SHH, RAC2, PLA2G4D, FSD1, SOX11, CNTD1, RAB3GAP2, SRGAP3, RIMS4, GCNT2, NRCAM, NRF1, CSF1, SYCE1,
LSM6, KCNA1, HOXA3, KANK1, APAF1, IER3IP1, SIRT2, NOL3, ADRM1, HOXA2, P3H1, DTNBP1, ELOC, ENDOD1, CCDC83, MR1, SUPT6H, TALDO1, PRRX2, RER1, ARHGDIG, MBD3L1, G6PD, RHOG, KLC4,
DHX9, MRPL22, IMPDH1, C9orf40, SLC35A5, IFT54, LONP1, SPOCK2, CATSPER2, SULT4A1, GRM6, UBFD1, MRPL32, MED31, SERPINA5, LHFPL1, KLK6, PIK3CB, LAG3, TBC1D4, CDA, MYC, TRIM16, SEMA3C, VPS26C,
PRPF8, FCF1, CXCR2, PTPN20, TPI1, DNMT3A, HGS, TGM5, ATRX, KATNBL1, ANKH, S100A10, XRN2, TFAP2D, KCNE2, UTP14A, BMPR1B, MTRR, CAPN3, ROR1, GPRIN2, TMPRSS11F, LGSN, ELMO3, UGP2,
GABARAP, ACYP2, GOLIM4, MYRF, PPARG, CDC42BPB, UBXN11, ELOF1, C17orf75, GPR179, HDAC8, MBP, RPL5, DDR1, AWAT1, TRPV1, IKZF2, CCDC43, SLC2A5, CYP51A1, FBXO27, SLC20A1, CDR2, SUPT5H, SLC38A2,
TEX10, VARS2, RAB30, AKAP12, TLK2, HK1, MAB21L2, GPR62, TMT1A, RBBP5, EI24, KDM3B, TCTA, AOX1, STMN4, ITPK1, COQ3, MROH1, SETD5, NFRKB, FMO4, ZNF689, MT-ND3, SPZ1, OAZ2,
HSPA9, RABL3, SETBP1, CDC14A, MKI67, DDX1, ADAM15, TUBB4A, VARS1, SNCG, WNT1, MED12, RBP2, VCPIP1, CEP162, RPL15, OR7C2, ZNF786, OR4C45, CLCN5, FNBP1, TRIM25, ATP8B2, AMER1, CLPTM1L,
TLN1, WNT2B, DSC1, DYNC1LI2, C1QTNF3, TEDC2, TBX10, IYD, NFAM1, ZNF502, MED23, AJUBA, ABHD14A, TAMM41, JUNB, HNF4G, TMEM185B, TEX36, FBXO36, BBS2, SLC71A1, SLC25A37, OR6S1, EXOSC3, SH2D3C,
AHDC1, MIA, MNS1, RNF128, USP54, RGS19, RFT1, LOC101929469, CSNK1G3, YWHAQ, RNF151, DNMT1, FSD2, TIGAR, TRAK1, KCNG1, TRMT2B, SH3BGRL2, SRXN1, EGLN3, HCN3, PIEZO1, CHURC1, MAP7D2, SYT13,
HSPA12B, PXN, EHD4, CENPL, UGCG, CBR3, RABGAP1, UCK1, TMED4, HGH1, AFAP1, PLK3, TSPAN4, EML1, MEX3A, NECAB2, TAS2R1, GEMIN4, CPA6, UGT2A3, PSMB2, TAS2R4, MPZL3, PDGFD, DOP1B,
GABRA6, COPB2, KANK3, EEF1D, OSCP1, GGA2, H3C8, MTREX, UQCR11, SORD, MED4, SLC38A12, BLTP3A, BTD, OPN1LW, STX7, TPH2, TSPAN6, SLC26A5, ABHD10, TLX3, MCCC1, SYPL1, GPR171, ELOVL4,
OPN4, CSPP1, MAPK12, PIGP, YEATS2, DRAM2, THUMPD2, S100B, SLC39A14, SNAPC4, JAK1, GTF3C6, SGPP1, HDAC9, INPP5F, SLC25A17, PRDM9, PDGFA, SNX6, KCNJ8, MAPRE1, BRAP, PRUNE2, ADGRF1, RARRES1,
UGT8, UCHL1, FANCL, CER1, IL40, FZD8, LIM2, FGB, CCR6, CCER1, ATAD3A, REEP1, CPB1, FA2H, URGCP, PFN2, HHATL, GTF2B, SEPTIN4, ACAD9, BLTP2, PGD, ADRA1D, LAX1, TNFRSF12A,
PLP1, SLC16A5, CEACAM1, BMP2, EBF2, FAM174A, PGLYRP1, PROS1, XYLT2, DPP9, ZNF688, DMBX1, NSUN3, CMSS1, TCF19, TLR5, RNF13, INSM2, JAM2, RBM38, OVCA2, TTC39B, WNT7B, CCT2, IL6ST,
CRH, SH3PXD2B, SOX8, TAF6, PAQR4, MAN1B1, PSMB1, EIF3F, NCCRP1, SEMA4A, ASB2, PPP1R13B, OR52L1, MUSK, LMO2, LETM2, IRF9, UNC93A, ABAT, LRRC8A, RAB39B, EXOG, SEMA4D, PRDM14, BMX,
STARD10, LEPROT, TARBP2, KIF5B, NME2, STK32A, ARID4B, ASPHD2, LRRC8C, CYP27A1, NFIA, KCNC3, CFI, RND2, PACS2, ZMYND8, RHAG, RAD17, ZDHHC9, TTC39A, TPST2, LIAS, PAG1, MC3R, PIAS4,
SNAP23, GNAT1, TSHZ2, ERICH6, TTLL12, KGD4, CCDC32, SGK1, GTSE1, NLRP3, CCDC177, TEFM, TMEM97, PSME4, ACTR10, PATL2, DGKQ, NEIL2, SPAG1, WDTC1, AKAP8, RCL1, DNAAF5, MEIS3, TMEM60,
BNIPL, VPREB3, ZNF865, C10orf90, RUSC2, LIMS2, LPIN1, SVBP, LRRC49, C9orf72, BPIFA3, RASSF5, UBE3C, USP9X, FOXI2, CBFB, SLC16A4, TNS2, PPP1CA, AANAT, SLC31A2, CCL17, GNA13, TNK2, ENPP6,
IPO13, IL2RB, NACA, CCDC54, SGMS1, APEH, GBX2, MGAT2, LAMTOR1, SIGLEC9, A3GALT2, HOXC6, SPATC1L, AKTIP, MRPL19, RAP2C, ABI1, NXPE2, CFAP157, OTC, CDC50B, VSX2, DCAF8, LIMK2, ADAMTSL2,
RUNDC1, NUDT19, CMTM5, RAB29, MAST4, SRD5A3, NDUFA2, TMTC1, CUL4B, SMIM14, KRT17, SEMA6A

Low expression (257):
B9D2, CABP5, KCNK4, MRPS16, MARK3, ALDH7A1, EXT2, SH3D19, TMEM167B, TIMMDC1, ETF1, BKGD, ZC3H10, LCAT, FZD7, ELP6, SMIM24, MAP3K21, SUZ12, PTEN, AVEN, TRIM17, ASGR2, ZDHHC14, LDB2,
NEUROD2, GGA1, CREB3L4, PSMA1, ETV1, LNX2, LUC7L3, HSD17B12, FAM161B, PAPOLG, VOPP1, METTL25B, CSRP2, YBX3, ACAD8, SLCO2B1, SLC26A11, EIF3C, MINDY2, FKBP11, SLC25A36, ITM2C, SAXO5, RAC1, DRC1,
H4C16, C6orf141, ZNF658, TRIM6, MTA2, CAVIN3, PROM2, CCDC89, RPE, ARK2N, LAMC3, MRPL16, RNF114, CSRNP3, MTARC1, TACC3, PSD3, GUCY2F, RASSF10, CLTRN, C15orf40, PTPN13, RSL1D1, CHL1, HLA-A,
SELENOS, TMC8, SNRNP70, CHTF8, KIF3B, OR51I1, PPA2, ARHGEF25, OCEL1, RBM8A, SH2D6, BMP6, CDK7, SENP6, PSORS1C2, KCTD12, CACUL1, VSIG4, ZNF692, B9D1, CROCC, TMEM17, LRRC2, CYTH1, PIP5K1C,
PROK2, SORCS3, CFAP95, BRWD3, MPP2, DHX32, PHF1, MTA1, CALHM2, MICOS13, SEMA6B, PPP1R3C, RPTOR, CHST1, ARMCX6, MMP10, CYBB, CXXC1, FURIN, TMEM106B, MRI1, DDX18, CTU1, RPL22, POLR3D,
SNX2, KLHL30, RBM12, PAPSS2, METTL16, CREB3L2, IFIT2, RIMS2, RNASE1, RAD51D, EPB41L2, CDK5R2, GPR39, ANXA6, FYRD1, NDUFA5, TMEM222, RNF145, ANTXR2, CPOX, CDK5RAP3, CCDC169-SOHLH2, KLHDC9, MMP12, DSN1,
AZGP1, TCOF1, CHPF2, SDHAF2, TOGARAM2, TIA1, SLC25A19, SYT17, SH2D5, XPO6, CARS1, CCDC9, MOB3C, SIRPB1, MAPKAPK5, NFKBIZ, FLOT1, CCNJ, WDR82, SPRY2, RPAIN, MATN4, EZH1, MAP3K9, LEMD2,
ATP6V0D1, DMRTB1, GNAQ, BCO1, STARD7, HCFC2, PPT2, TAGAP, ETV4, RPS3, CELF3, USP28, RIMBP2, PIK3IP1, TSPYL4, HSBP1, HSPE1, NCEH1, ABCA8, DCLK1, CES3, KY, ZFP28, FBXO21, GOLT1B,
BRI3BP, ZGPAT, KLHL28, IQCC, SIKE1, CFAP97, PRDM11, MNT, SRPK1, JAK2, SIMC1, CHIT1, B3GAT1, PRCC, CGAS, EPHA5, FERD3L, ZNF436, AEBP2, PXDN, COL9A2, CLBA1, ANAPC1, BBS9, SCYL3,
LRP1, DNAJA3, BRK1, CNIH4, RFC1, MCCC2, FAM81A, CD47, USP19, MPLKIP, SLC30A2, NABP1, NXPH3, CPT1B, XRCC1, CTDNEP1, RGS12, ANKRD53, INHA, EDC4, SETD3, PUM2, SNX25, ARPC5L, TPPP,
SLFN12L, TSC2, LRPAP1, CCDC39, TOE1, CALR, SLC35G6
